Disease: vitamin K deficiency bleeding
Species: Homo sapiens
Database: Rat Genome Database disease ontology annotations
Description: A nutritional deficiency disease that is characterized by easy bleeding due to an inability to form blood clots caused by vitamin K deficiency, occurs most commonly in newborns, and has material basis in deficiency of vitamin K secondary to liver prematurity, lack of vitamin K in a breastmilk diet, largely sterile gut, malabsorption, diarrhea, chronic illness, menorrhagia, chronic kidney disease, and some medications.
Identifier: DOID:11249
Synonyms: deficiency of vitamin K; hemorrhagic disease of newborn; newborn hemorrhagic disease; newborn hemorrhagic diseases; vitamin K deficiencies; vitamin K deficiency
Parent terms: is a hemorrhagic disease; is a Infant, Newborn, Diseases; is a Infant Nutrition Disorders; is a Avitaminosis
Evidence codes: IAGP association of genotype and phenotype; IDA direct assay

Genes annotated directly (1):
- BGLAP (bone gamma-carboxyglutamate protein): IDA PMID:16869104

Shown not to apply (1):
- GGCX (gamma-glutamyl carboxylase): no association, IAGP PMID:11154138
